# anterior ischemic optic neuropathy

Organism: Homo sapiens
Source: Alliance of Genome Resources disease annotations
Evidence codes: IAGP association of genotype and phenotype; IDA direct assay; IEA electronic annotation

Ischemic injury to the OPTIC NERVE which usually affects the OPTIC DISK (optic neuropathy, anterior ischemic) and less frequently the retrobulbar portion of the nerve (optic neuropathy, posterior ischemic). The injury results from occlusion of arterial blood supply which may result from TEMPORAL ARTERITIS; ATHEROSCLEROSIS; COLLAGEN DISEASES; EMBOLISM; DIABETES MELLITUS; and other conditions. The disease primarily occurs in the sixth decade or later and presents with the sudden onset of painless and usually severe monocular visual loss. Anterior ischemic optic neuropathy also features optic disk edema with microhemorrhages. The optic disk appears normal in posterior ischemic optic neuropathy. (Glaser, Neuro-Ophthalmology, 2nd ed, p135)

Associated genes (4):
- CSF3 (colony stimulating factor 3): implicated, IDA PMID:24316388
- NOS3 (nitric oxide synthase 3): implicated, IAGP PMID:16633797
- BECN1 (beclin 1): marker via orthology, IEA based on Becn1 (Rno)
- MT-ND1 (mitochondrially encoded NADH dehydrogenase 1): implicated, IAGP PMID:17454741

Further genes annotated to more specific terms (6):
ACE, CRP, F5, GP1BA, ITGB3, MTHFR

Identifier: DOID:12010
Synonyms: ischemic optic neuropathies; ischemic optic neuropathy; optic nerve ischemia; posterior ischemic optic neuropathy
Parent terms: is a vascular disease; is a optic nerve disease
Child terms with annotated genes: non-arteritic anterior ischemic optic neuropathy (6)
